VLMC L1-5 PDGFRA COLEC12, allen brain
Homo sapiens, Human Reference Atlas ASCT+B tables

Located in: Primary motor cortex
Organ: allen brain
References: Bakken, Trygve E et al. 2021. “Comparative Cellular Analysis of Motor Cortex in Human, Marmoset and Mouse.” Nature 598 (7879): 111–19. https://doi.org/10.1038/s41586-021-03465-8.; https://doi.org/10.1038/s41586-021-03465-8

Gene markers (2):
- COL1A2 (collagen type I alpha 2 chain)
- COLEC12 (collectin subfamily member 12)
